Curated Gene Ontology annotations of one organism
Evidence codes: ISS sequence or structural similarity

mitochondrial inner membrane (cellular component, GO:0005743)
- MT-CYB (Cytochrome b): located in, ISS

Organism: Sorex excelsus
